GO term: neuronal signal transduction
Species: Xenopus laevis
Database: Gene Ontology annotations
Description: The process in which an activated neuronal cell receptor conveys information down a signaling pathway, resulting in a change in the function or state of a cell. This process may be intracellular or intercellular.
Identifier: GO:0023041
Parent terms: is a signal transduction
Aspect: biological process
Evidence codes: IDA direct assay; IEA electronic annotation

Genes annotated directly (4):
- maco1.S (macoilin 1 S homeolog): acts upstream of or within, IEA
- p2ry11.L (purinergic receptor P2Y, G-protein coupled, 11 L homeolog): acts upstream of or within, IDA PMID:17977530; IEA
- maco1.L (macoilin 1 L homeolog): acts upstream of or within, IEA
- p2ry11.S (purinergic receptor P2Y, G-protein coupled, 11 S homeolog): acts upstream of or within, IEA
